ZNF579 human tf ARCHS4 coexpression
Homo sapiens, Enrichr library ARCHS4 TFs Coexp

Set type: genes whose expression correlates most with the named gene across public RNA-seq samples
Resource: http://amp.pharm.mssm.edu/archs4

Genes (299):
AB019441.29, AC003080.4, AC004129.9, AC005086.2, AC007272.3, AC007347.1, AC007881.4, AC011933.2, AC017080.1, AC069154.4, AC073072.1, AC073109.2, AC104843.3, AC107982.4, AC129778.2, ACSF3, ACSL6, ADGRG4, ADISSP, ALKBH3, ANO8, APC2, ARHGAP33, BASP1, BAZ2B,
BCRP3, BRI3, C17orf67, C1orf122, CACNB3, CAMK2B, CARMIL3, CASTOR3P, CBFA2T2, CCDC177, CCDC40, CCL3P1, CDK20, CDKN1C, CELF3, CEP131, CERS4, CH17-262O2.2, CH17-60O17.11, CHCHD2P6, CHCHD2P8, CHD9, CHIAP2, CHPT1, CNIH2,
COX7C, CPT1C, CTB-50L17.2, CTC-425K20.1, CTC-505O3.1, CTD-2014N11.1, CTD-3193K9.1, CTD-3214H19.12, CTXN1, CUTA, CYP1A2, CYP2D7, DLGAP4, DPP10, DPYSL4, DRC5, DRP2, DTX3, DUSP26, DYNC2I1, ECI1, ELAVL3, ELFN1, EMC10, EMC6,
EPHA10, EPN1, F8A1, FAM171A2, FAM228B, FAM229A, FBXO10, FBXW7, FGFR1, FIGN, FNDC5, FRG1HP, GADD45GIP1, GATAD1, GDAP1L1, GFOD2, GJD2, GNAZ, GNG4, GPC1, GPC2, GPSM1, GRIN2D, GS1-531I17.3, GTF2H2,
GTPBP3, H2AZ2, HINT1, HMGB1P10, HNRNPA1P40, HNRNPUP1, IGHVII-44-2D, JAKMIP2, KANSL3, KAT6B, KB-1582A10.1, KCNH8, KCTD10, KIF21B, KIF3A, KIRREL3, LARP6, LENG9, LPAR2, LRMDA, LRRC4B, LRRC4C, LRTM2, LSM3P3, MAB21L3,
MAGEE1, MAGEF1, MAP6, MAP7D1, MAPK10, MAPK11, METRN, MGAT3, MGRN1, MOCS3, MTHFSD, MTND3P25, NDUFB10, NIPSNAP1, NLGN2, NPDC1, NPM1P17, NSUN5P2, NXPH4, OR1AB1P, OR7E94P, OR9Q1, PAAF1, PANX2, PCCA,
PCDH17, PCDH20, PCDHA12, PCGF2, PDE6C, PDGFRL, PELP1, PGAP3, PIGX, POU3F4, POU4F2, PPDPF, PPIAP1, PRMT7, PSD2, PSMD12P1, PTMS, PTP4A2, PTPN9, RAB11B, RAB11FIP3, RAB15, RAB40C, RBM25, REXO4,
RING1, ROBO3, ROGDI, RP1-128O3.6, RP1-313L4.4, RP1-91J24.1, RP11-10G12.1, RP11-147K6.2, RP11-156G14.6, RP11-157G21.2, RP11-216N21.1, RP11-220D10.1, RP11-229A12.2, RP11-254G11.1, RP11-255I10.1, RP11-296O14.1, RP11-309L24.4, RP11-325E5.4, RP11-34P1.2, RP11-366M4.17, RP11-36C20.1, RP11-397E7.1, RP11-399N22.3, RP11-402J6.3, RP11-416L21.1,
RP11-438P9.1, RP11-463O9.1, RP11-467L13.4, RP11-473O4.1, RP11-477G18.2, RP11-478C6.4, RP11-494M8.1, RP11-52B19.1, RP11-53I6.1, RP11-573G6.2, RP11-58K22.2, RP11-692M12.5, RP11-697H10.1, RP11-796G6.1, RP11-83J16.3, RP11-83M16.1, RP11-84O12.2, RP4-778K6.1, RP5-878I13.1, RPL12P43, RPL14P3, RPL17P25, RPL17P37, RPL24P8, RPL27AP8,
RPL31P61, RPL34P34, RPL36AP39, RPL36AP43, RPL36AP45, RPL36P16, RPL38P3, RPL3P4, RPL5P33, RPL7AP71, RPL9P28, RPS15AP10, RPS15AP11, RPS15AP17, RPS15AP38, RPS15AP5, RPS15AP9, RPS16P8, RPS23P5, RPS24P13, RPS24P17, RPS24P18, RPS24P6, RPS24P7, RPS27P14,
RPS3AP42, RPS3AP53, RPS7P6, RPSAP55, SAXO4, SCAPER, SHOX2, SKOR1, SLC27A1, SMARCD3, SMIM10L2B, SMIM18, SNF8, SNTG1, SOX1, SOX3, SPCS2P1, SRP72, SSBP4, TBC1D3I, THOC5, TM7SF2, TMEM132A, TMEM161B, TMEM163,
TMEM198, TMEM223, TMUB2, TPM4P1, TTC3, UBA52P5, UBE2M, UBE2R2, UNCX, UQCC5, UROS, VEGFB, ZFHX2, ZNF48, ZNF516, ZNF525, ZNF652P1, ZNF672, ZNF725P, ZNF74, ZNF771, ZNF784, ZNF785, ZNF853
